Organism: Mus musculus
Source: miEAA, miRTarBase mature

microRNAs (7):
mmu-miR-669c-3p, mmu-miR-466f-3p, mmu-miR-466q, mmu-miR-467f, mmu-miR-199a-5p, mmu-miR-7033-5p, mmu-miR-466i-3p

microRNA set: Npbwr1
